Organism: Homo sapiens
Source: Harmonizome dataset Pathway Commons Protein-Protein Interactions
Set type: interacting protein
Association: protein-protein associations from low-throughput or high-throughput protein-protein interaction data
Measurement: association by data aggregation

Genes (3):
- MMP1 (matrix metallopeptidase 1)
- NCK1 (NCK adaptor protein 1)
- PIK3R1 (phosphoinositide-3-kinase regulatory subunit 1)

Gene set: TPSAB1
tryptase alpha/beta 1. Tryptases comprise a family of trypsin-like serine proteases, the peptidase family S1. Tryptases are enzymatically active only as heparin-stabilized tetramers, and they are resistant to all known endogenous proteinase inhibitors. Several tryptase genes are clustered on chromosome 16p13.3. These genes are characterized by several distinct features. They have a highly conserved 3' UTR and contain tandem repeat sequences at the 5' flank and 3' UTR which are thought to play a role in regulation of the mRNA stability. These genes have an intron immediately upstream of the initiator Met codon, which separates the site of transcription initiation from protein coding sequence. This feature is characteristic of tryptases but is unusual in other genes. The alleles of this gene exhibit an unusual amount of sequence variation, such that the alleles were once thought to represent two separate genes, alpha and beta 1. Beta tryptases appear to be the main isoenzymes expressed in mast cells; whereas in basophils, alpha tryptases predominate. Tryptases have been implicated as mediators in the pathogenesis of asthma and other allergic and inflammatory disorders. [provided by RefSeq, Jul 2008] (NCBI Entrez Gene Database, 7177)
Link: http://www.ncbi.nlm.nih.gov/gene/7177
